Organism: Mus musculus
Source: miEAA, TransmiR Transcription factors precursor

microRNAs (42):
mmu-let-7f-2 mmu-mir-101c mmu-mir-12191 mmu-mir-1249 mmu-mir-146b mmu-mir-15b mmu-mir-16-2 mmu-mir-3077 mmu-mir-3084-1 mmu-mir-3086 mmu-mir-30c-1 mmu-mir-30e mmu-mir-3113 mmu-mir-3535 mmu-mir-3572 mmu-mir-5123 mmu-mir-5133 mmu-mir-5615-1 mmu-mir-5627 mmu-mir-6236 mmu-mir-6418 mmu-mir-6905 mmu-mir-6913 mmu-mir-6921 mmu-mir-6922
mmu-mir-6960 mmu-mir-6965 mmu-mir-6979 mmu-mir-7006 mmu-mir-7036a mmu-mir-7052 mmu-mir-706 mmu-mir-7065 mmu-mir-709 mmu-mir-7090 mmu-mir-719 mmu-mir-7226 mmu-mir-7237 mmu-mir-7658 mmu-mir-7a-1 mmu-mir-872 mmu-mir-98

microRNA set: Tcf7
